Organism: Homo sapiens
Source: Probes & Drugs

Targets (6):
- RPTOR (regulatory associated protein of MTOR complex 1): biochemical pActivity 8.7; cellular pActivity 7.4
- PIK3CA (phosphatidylinositol-4,5-bisphosphate 3-kinase catalytic subunit alpha): biochemical pActivity 5.86
- MLST8 (MTOR associated protein MLST8): biochemical pActivity 7.4
- MTOR (mechanistic target of rapamycin kinase): biochemical pActivity 8.22
- RICTOR (RPTOR independent companion of MTOR complex 2): biochemical pActivity 7.4
- MAPKAP1 (MAPK associated protein 1): biochemical pActivity 7.4

Compound: CC214-1
